Phenotype: galactose absent from glycoprotein glycan
Species: Schizosaccharomyces pombe
Database: PomBase single-locus phenotype annotations
Description: A phenotype in which the glycan moiety of a glycoprotein does not contain galactose residues. In wild-type cells, glycoprotein glycans contain mannose and galactose residues in a 1:1.2 ratio, and the galactose residues are connected by alpha-1,2 linkages.
Identifier: FYPO:0003291
Synonyms: alpha 1,2-linked galactose residues absent from glycoprotein
Parent terms: is a abnormal glycoprotein glycan structure
Child terms with annotated genes: galactose absent from cell wall glycoprotein glycan (1)

Genes whose perturbation gives this phenotype (1):
- gms1 (Golgi UDP-galactose transmembrane transporter Gms1): gms1delta (deletion, Chromatography) PMID:22988247; gms1delta (deletion, Substance quantification) PMID:9125114; gms1delta (deletion, Substance quantification) PMID:21098516
